GO term: arbutin transmembrane transporter activity
Species: Arabidopsis thaliana
Database: Gene Ontology annotations
Description: Enables the transfer of arbutin, a glycoside found in the bearberry and related plants which has been used to treat urinary-tract diseases, from one side of a membrane to the other.
Identifier: GO:0042951
Parent terms: is a beta-glucoside transmembrane transporter activity
Aspect: molecular function
Evidence codes: IDA direct assay

Genes annotated directly (1):
- SUC9 (sucrose-proton symporter 9): enables, IDA PMID:17098854
